MYB (MYB proto-oncogene, transcription factor)
Homo sapiens, ChEA3 tissue library, circulatory

Content: genes co-expressed with the factor in samples of this tissue

Co-expressed genes (300):
SMAP2, C11orf65, TRAJ3, CD3E, LEF1, TRAJ41, TRAJ31, CAMK4, TXK, TCF7, IKZF1, DENND2D, IPCEF1, TRAJ6, TRAJ21, TRAJ16, TRAJ9, TRAJ37, RP11-564A8.8, TRAJ36, NLRP6, TRAJ29, TRAJ23, TRAJ42, TRAJ10,
FYB1, BTLA, RBBP8P1, TRAJ17, RP11-241M13.2, EMB, TRAJ44, RNF138P1, ZNF831, FDCSP, TRAJ33, TRAJ48, APOBR, RDM1, TRABD2A, TBC1D10C, PARVG, IKZF2, TRAJ27, TRAJ38, TRAJ40, ATP5MC2P3, TRAV17, ARG1, TMC8,
TRBJ1-3, TRAJ11, TRAV27, SELL, ATM, SMCHD1, FNDC9, SORL1, SCML4, DOCK11, STK4, CCNG1P1, TRAJ7, STK17B, RP13-93L13.1, FCMR, CTB-133G6.1, RP11-317B3.2, MALT1, IGHVIII-2-1, CTD-2193P3.1, TIMD4, TRAJ13, TRAJ19, GLYAT,
TRBV19, TRAJ18, RASGRP2, VNN2, RP4-673D20.5, TRBJ1-5, ITK, SIRPG, MGAM2, TRBV23-1, TRAJ55, TRAJ51, TRBJ1-6, TRAV12-1, PARP8, TLDC2, IL7R, CSF3R, PNISR, RP11-995C19.2, RP11-437B10.1, TRAJ39, GVINP1, FLT3, TRAJ52,
MROH9, TRAJ25, IRAG2, SLA, HSPE1P11, TRAJ8, PZP, CXCL13, TRAJ2, STAB2, DAPP1, IGFL2, RP1-229K20.5, ETS1, IL1R2, OXNAD1, RCAN3, FCRL1, SNX20, TRAJ43, AC010086.1, CCDC88B, GOLGA5P1, ANTXRLP1, TRAJ12,
RP1-151B14.9, KBTBD11, PTPRC, SLC11A1, TRBJ1-4, GPA33, SCN4A, GLT1D1, RP11-558F24.2, ZNF90P1, TRAJ30, RP11-271K11.5, SPIC, ADAM28, OR10G2, FCGR3B, FKBP5, TRBJ1-2, CCL21, PDSS1P1, ZNF655, RP11-737O24.3, CNR1, NOTCH2NLA, C5orf58,
SLED1, TRAF3IP3, TRBV3-1, EHBP1L1, GLYATL1, PRKCB, RP11-327P2.7, RP5-1092L12.2, CCNL2P1, RPL21P123, RASA2, TNFSF11, TRAJ20, AC073052.1, WAS, ZPBP2, TRAV1-2, ARRDC5, RP11-495P10.10, MYO3A, AC022819.1, IKZF3, LY9, DEFA1B, ROCK1,
IL16, CXCR2P1, FMN1, HNRNPA3P15, KLKP1, NCKAP1L, BCL2, TRAJ24, MPO, RP5-1049G16.4, TRBV12-1, CD28, MS4A1, DOCK8, RP11-182I10.1, BTNL9, RNF175, TRAJ28, ACAP1, USP15, BIN2, C11orf21, MDFIC, CR2, PMEL,
FAM185BP, GNAT3, GPR18, TESPA1, TRAJ46, CYTIP, MTATP6P15, NKTR, HNRNPA1P76, DPRXP3, GPCPD1, SLC5A12, AC006946.12, CD84, TRAJ1, CD226, RP11-428G5.4, RP11-225N10.3, CTHRC1P1, FOXO3, IRAK3, ARHGAP25, DEFA1, MACROH2A1, TRBV5-6,
KCTD9P1, RP11-677N16.1, RP11-236F9.2, PZP2P, PHF3, PARP11, MS4A4E, RBM39, SLAMF6, SLC68A2P, TREML5P, EDAR, DOCK8-AS1, IGLV7-43, MAP3K2, RBL2, TRBV6-8, PTK2B, TREML4, FCGR3A, CH17-60O17.7, KDM7A, TRAJ45, LRRC37A2, C12orf42,
TRBJ1-1, STAMBPL1, PKHD1, RGS18, TENM1, IL10RA, SLC37A2, RP11-497H16.7, RAPGEF6, TMPRSS4, TLR6, SIDT1, RP11-798G7.4, RP11-380G5.3, RP11-712B9.6, RNASET2, CEP350, KCNA3, GPR160, WDFY2, METTL21AP1, CEP85L, SEPTIN7P2, SLC22A15, DPEP2,
TRBV7-6, RP1-267D11.1, TTC14, UBXN2B, GCC2, RP11-848G14.5, BCAS2P2, LYZL6, TRBV7-7, APOOP1, B3GALNT1P1, CLEC4E, MYMK, TRBV6-6, RNF113B, PDE3B, SGTB, ARL17B, ANKRD44, MTND5P5, GTF2H2, FAM30C, LCP1, KCNK6, RP11-1264N5.1
